proteasome assembly
Drosophila melanogaster, Gene Ontology annotations

The aggregation, arrangement and bonding together of a mature, active proteasome complex.

Identifier: GO:0043248
Synonyms: proteasome complex assembly; proteasome maturation
Parent terms: is a protein-containing complex assembly
Child terms with annotated genes: proteasome regulatory particle assembly (1); proteasome core complex assembly (1)
Aspect: biological process
Evidence codes: IBA biological aspect of ancestor; IDA direct assay; IEA electronic annotation; ISS sequence or structural similarity

Genes annotated directly (4):
- CG12321 (uncharacterized protein): involved in, IBA
- Hsp83 (Heat shock protein 83): involved in, IDA PMID:15946124
- Pomp (pomp): involved in, IEA; IBA
- Rpn13 (Regulatory particle non-ATPase 13): involved in, ISS

Genes annotated directly: involved in, IEA (7):
- Sem1 (Suppressor of exocyst mutations 1)
- CG13319 (uncharacterized protein)
- CG11885 (uncharacterized protein)
- alphaKap4 (alpha Karyopherin-4)
- CG12096 (uncharacterized protein)
- PSMG1 (Proteasome assembly chaperone 1)
- CG8858 (uncharacterized protein)

Further genes annotated to more specific terms (1):
CG9588
